Organism: Homo sapiens
Source: MSigDB 2026.2.Hs, GO biological process

Members (5):
CTSH LNPEP MME ECE1 ACE

Gene set: GOBP_NEUROPEPTIDE_CATABOLIC_PROCESS
neuropeptide catabolic process
Exact source: GO:0010813
